microRNA set: MED9
Species: Homo sapiens
Database: miEAA, NPInter mature

microRNAs (14):
- hsa-miR-1248
- hsa-miR-1252-5p
- hsa-miR-132-3p
- hsa-miR-181a-2-3p
- hsa-miR-21-3p
- hsa-miR-212-3p
- hsa-miR-379-3p
- hsa-miR-4252
- hsa-miR-429
- hsa-miR-498-5p
- hsa-miR-513b-5p
- hsa-miR-520a-3p
- hsa-miR-525-3p
- hsa-miR-631
